Organism: Homo sapiens
Source: Harmonizome dataset HMDB Metabolites of Enzymes
Set type: metabolite
Association: protein-metabolite associations by manual literature curation
Measurement: association by literature curation

Genes (23):
ABHD10, DSE, GUSB, KL, MIOX, UGT1A1, UGT1A10, UGT1A3, UGT1A4, UGT1A5, UGT1A6, UGT1A7, UGT1A8, UGT1A9, UGT2A1, UGT2A3, UGT2B10, UGT2B11, UGT2B15, UGT2B17, UGT2B28, UGT2B4, UGT2B7

Gene list: D-Glucuronic acid
The D-enantiomer of glucuronic acid. (Chemical Entities of Biological Interest Ontology, CHEBI_4178)
Link: http://www.hmdb.ca/metabolites/HMDB00127
